PAX8 (paired box 8)
Homo sapiens, ChEA3 tissue library, prostate

Content: genes co-expressed with the factor in samples of this tissue

Co-expressed genes (300):
CLDN2, RP11-459D22.1, PATE1, POU3F3, PAX2, CRISP1, AQP2, ASTL, SEMG2, KLHL14, CYP4F8, PATE3, SEMG1, NDFIP1P1, PIK3C2G, MFSD2A, PNMT, EMX2, PALM3, C3orf36, RPL7L1P3, ACSL6, PATE2, RP3-342P20.2, CTB-127M13.1,
MUC6, KCNJ16, TBX2, KCNC3, SLCO2A1, RP13-644M16.5, SIM1, PKD1L2, RHEX, RP1-300I2.2, RPL17P46, ANO1, RHOBTB2, PATE4, SLC26A3, MCF2, TMEM114, HOXB8, EDDM3A, PDK4, CYSLTR2, COX6CP18, COX5BP2, WWC3, AC092066.6,
SLC2A9, RP11-351O2.2, HOXB4, TRPM3, KCNQ1, GLIS3, DAAM2, SLC13A2, DUX4L50, GPR78, MTND2P23, SLC16A12, HOXB3, TMEM101, SLC28A3, AQP7P5, RAB11FIP2, CLEC4GP1, ZFHX4, FAM107B, TMEM132C, STAC2, SH3BP5, UGT2B7, ADTRP,
SNAP25, ARMCX4, SPINK2, PIP, HOXD3, KIAA1549, SCARA3, ADAMTS5, GATA3, PSMA6P2, ENPP3, WNT9B, LIPG, KCP, APOBR, AMOT, FAM110C, CROCC2, SLC16A6P1, KCNJ5-AS1, NIPA2P2, NEFM, PLEKHA2, A4GALT, IL18R1,
PRLR, CISH, PIP5K1B, PRICKLE2, ARHGEF40, HOXB2, NDRG4, AGGF1P8, CDK18, HOXB6, FAM167A, ADGRD2, ZNF154, KSR1, SLCO4C1, RP11-309L24.4, DEFB115, WDR86, TLR2, NRCAM, EYA4, ARHGEF37, ALG1L2, BASP1P1, CLRN1,
PXYLP1, GPAA1P2, CPAMD8, ALDH1L1, MAGI1, TRIM17, IVNS1ABP, ADCYAP1R1, NRXN3, RP11-16P20.2, GRIP1, GNAO1, DMD, HLA-T, GDF7, WDFY2, OR10AB1P, CATIP, ARC, TGFBR3, RP1-145M24.1, GANC, AVPR1B, DEFB136, QPRT,
IFNWP19, IL6, CRTAC1, LGALS13, FER1L5, RP13-726E6.2, POU5F1, ZFP92, RP11-166N6.3, PTGS2, AC108938.5, SYNM, UNC5B, CCND2, RPL18AP14, LDC1P, ERBB4, SLC71A3P, AC009336.19, ABCG2, GCNT4, BDKRB2, RP11-307F22.2, SLC22A4, EIF4ENIF1,
C1QTNF1, TNF, RAET1G, RBMS3, GHRL, HCAR2, LRP1B, RP11-632K20.2, ARGFXP2, HMGB1P21, OR1N1, LILRB3, SUGT1, CH507-42P11.8, TRIM56, RP11-495P10.9, UNC93B8, SLC47A1, SEC16B, SPINK13, TRIOBP, SPATA20P1, OR2A20P, NRP2, AC131097.4,
NPHP3-ACAD11, CEACAM21, OVCH2, RP11-726G1.1, RP11-1223D19.1, CA2, GNB5, LCNL1, CYP4A27P, CHMP4A, AC007875.2, C3orf86P, POLR1HASP, PLEKHG1, AF011889.5, RP11-949J7.8, TCF7L1, RP11-203L2.3, PAQR5, AF001550.9, ULK4, AC006116.20, CXCL2, KRT18P4, OR7E83P,
MTCYBP23, TMEM139, RP11-434D12.1, RP11-571E6.4, OR5E1P, IQCN, KIZ, SSUH2, ZNF512, ATP10D, MTURN, PNRC1, MICE, RPSAP41, PRDM16, RPL23AP34, VDAC1P8, MRAP, ZNF846, MXRA5, NPR1, RP3-454G6.2, BIN3, CD99P1, ENPP7P4,
ARSLP1, REP15, RP11-9J18.1, CADM3, VIPR2, SP140, ZNF23, RAB40A, CACNB1, CHFR, CALHM6, RPL23AP1, GRIP2, GUCY2C, TSLP, CTD-2343P13.1, AC018880.2, OR2A1, ADRA1A, DRC11, HCG22, BNIP3P20, DASS-23B5.1, RP13-33H18.1, GPR79P,
HMGN2P20, ACMSD, SPINK7, GBGT1, CDX1, TMEM74B, GCSHP3, CCDC192, OR5BT1P, RRN3P1, ADGRE1, SUGT1P2, RP11-236F9.2, PTP4A1P6, NT5C1B, AC005779.2, EPHB1, LEFTY2, PRSS51, ZNF277, GRIFIN, HUNK, PRELID2, CYP4A26P, OR7E85P
